Organism: Bos taurus
Source: Gene Ontology annotations
Aspect: biological process
Evidence codes: IEA electronic annotation

Genes annotated directly (1):
- APLP1 (amyloid beta precursor like protein 1): involved in, IEA

GO term: cellular response to norepinephrine stimulus
Any process that results in a change in state or activity of a cell (in terms of movement, secretion, enzyme production, gene expression, etc.) as a result of a norepinephrine stimulus. Norepinephrine is a catecholamine that has the formula C8H11NO3; it acts as a hormone, and as a neurotransmitter in most of the sympathetic nervous system.
Identifier: GO:0071874
Synonyms: cellular response to noradrenaline stimulus
Parent terms: is a cellular response to catecholamine stimulus; is a response to norepinephrine
